Organism: Homo sapiens
Source: Orphanet rare diseases and associated genes

Associated genes (1):
- SERPINA1 (serpin family A member 1): disease-causing germline mutation(s), PMID:19483159

Disease: Hemorrhagic disease due to alpha-1-antitrypsin Pittsburgh mutation
A rare, genetic, constitutional coagulation factor defect disorder characterized by a bleeding tendancy of variable severity due to methionine 358 to arginine replacement (Pittsburgh mutation) in the alpha-1-antitrypsin protein. Patients present with spontaneous hematomas, hematomas following minor trauma or surgery and, in female patients, ovarian hematomas after ovulation.
Identifier: ORPHA:178396
Parent terms: is a Rare hemorrhagic disorder due to a constitutional coagulation factors defect; is a Serpinopathy with toxic serpin polymerization
